GABRA6 (Homo sapiens): relations recorded in curated interaction databases

GABRA6 interacts with ATP2A3 (IntAct/BioGRID) [PMID 28514442, 33961781]; BSCL2 (IntAct/BioGRID) [PMID 28514442, 33961781]; DNAJC18 (IntAct/BioGRID) [PMID 28514442, 33961781]; EHD2 (IntAct/BioGRID) [PMID 28514442, 33961781]; GABRA1 (HPRD) [PMID 8175718]; GABRA2 (HPRD) [PMID 8175718]; GABRA3 (HPRD) [PMID 8175718]; GABRA4 (HPRD) [PMID 8175718]; GABRB2 (HPRD) [PMID 8175718]; GABRB3 (IntAct/BioGRID/HPRD) [PMID 8175718, 28514442, 33961781]; GABRG3 (HPRD) [PMID 8175718]; HLA-A (IntAct) [PMID 28514442]; HMGCR (IntAct/BioGRID) [PMID 28514442, 33961781]; PCNX3 (IntAct/BioGRID) [PMID 28514442]; PDZD8 (IntAct/BioGRID) [PMID 28514442, 33961781]; ST7L (IntAct/BioGRID) [PMID 28514442, 33961781]; UBQLN1 (BioGRID) [PMID 11528422]; ZMYND19 (IntAct/BioGRID) [PMID 28514442, 33961781].
GABRA6 is in a complex with GABRB2 (IntAct) [PMID 14681455, 18790874, 28528665]; GABRB3 (IntAct) [PMID 14681455, 18790874, 19765192]; GABRD (IntAct) [PMID 14681455, 18790874, 19765192, 28528665]; GABRG2 (IntAct) [PMID 14681455, 18790874].